Organism: Homo sapiens
Source: DSigDB
Evidence: ChEMBL activity

Targets (1):
- CYP3A4 (cytochrome P450 family 3 subfamily A member 4): Potency 15848.9 nM

Compound: 2,4,6-tribromophenol
